Disease: autosomal dominant nocturnal frontal lobe epilepsy 3
Species: Xenopus laevis
Database: Alliance of Genome Resources disease annotations
Description: An autosomal dominant nocturnal frontal lobe epilepsy that has material basis in heterozygous mutation in the CHRNB2 gene on chromosome 1q21.
Identifier: DOID:0060684
Synonyms: ENFL3; EPILEPSY, NOCTURNAL FRONTAL LOBE, TYPE 3; nocturnal frontal lobe epilepsy 3
Parent terms: is a autosomal dominant nocturnal frontal lobe epilepsy
Evidence codes: IEA electronic annotation

Associated genes (1):
- chrnb2.S (cholinergic receptor nicotinic beta 2 subunit S homeolog): implicated via orthology, IEA based on CHRNB2 (Hsa)
